Organism: Canis lupus familiaris
Source: Gene Ontology annotations
Aspect: biological process
Evidence codes: IEA electronic annotation

Genes annotated directly (1):
- KCNIP2 (potassium voltage-gated channel interacting protein 2): involved in, IEA

GO term: positive regulation of potassium ion export across plasma membrane
Any process that activates or increases the frequency, rate or extent of potassium ion export across the plasma membrane.
Identifier: GO:1903766
Synonyms: up regulation of potassium ion export across plasma membrane; up-regulation of potassium ion export across plasma membrane; upregulation of potassium ion export across plasma membrane
Parent terms: is a positive regulation of potassium ion transmembrane transport; is a regulation of potassium ion export across plasma membrane
Regulates: positively regulates potassium ion export across plasma membrane
